Organism: Mus musculus
Source: Mouse Genome Informatics, Mammalian Phenotype annotations of single-gene genotypes

Genes whose perturbation gives this phenotype (25):
- Arhgef4 (Rho guanine nucleotide exchange factor 4): Arhgef4<tm1a(KOMP)Wtsi>/Arhgef4<tm1a(KOMP)Wtsi>
- Bank1 (B cell scaffold protein with ankyrin repeats 1): Bank1<tm1Kuro>/Bank1<tm1Kuro> PMID:16546095
- Bcl2 (B cell leukemia/lymphoma 2): Bcl2<tm2.1Lbox>/Bcl2<+> PMID:21606958; Bcl2<tm2.1Lbox>/Bcl2<tm2.1Lbox> PMID:21606958
- Bcl2l11 (BCL2 like 11): Bcl2l11<tm1.1Ast>/Bcl2l11<tm1.1Ast> PMID:18299399
- Blnk (B cell linker): Blnk<tm1Pjln>/Blnk<tm1Pjln> PMID:20133609
- Bmf (BCL2 modifying factor): Bmf<tm1.1Ast>/Bmf<tm1.1Ast> PMID:18299399
- Ca9 (carbonic anhydrase 9): Car9<tm1Lex>/Car9<tm1Lex>
- Cd209a (CD209a antigen): Cd209a<tm1.1Cfg>/Cd209a<tm1.1Cfg> PMID:23118208
- Cdkn2b (cyclin dependent kinase inhibitor 2B): Cdkn2b<tm1Bbd>/Cdkn2b<tm1Bbd> PMID:10880462
- Clec4d (C-type lectin domain family 4, member d): Clec4d<tm1.1Cfg>/Clec4d<tm1.1Cfg> PMID:23118208
- Clpp (caseinolytic mitochondrial matrix peptidase proteolytic subunit): Clpp<tm1a(EUCOMM)Wtsi>/Clpp<tm1a(EUCOMM)Wtsi>
- Cxcr4 (C-X-C motif chemokine receptor 4): Cxcr4<tm1.1Bala>/Cxcr4<+> PMID:22438253
- Cyp19a1 (cytochrome P450, family 19, subfamily a, polypeptide 1): Cyp19a1<tm1Esi>/Cyp19a1<tm1Esi> PMID:15314222
- Gnrh1 (gonadotropin releasing hormone 1): Gnrh1<hpg>/Gnrh1<hpg> PMID:8046347
- Igh-J (immunoglobulin heavy chain, joining region): Igh-J<tm1(CB20)Riho>/Igh-J<tm1(CB20)Riho> PMID:21940677; Igh-J<tm1(CB20)Riho>/Igh-J<+> PMID:21940677
- Igkc (immunoglobulin kappa constant): Igkc<tm1Cgn>/Igkc<tm1Cgn> PMID:8458339; Igkc<tm1Cgn>/Igkc<+> PMID:8458339
- Irf8 (interferon regulatory factor 8): Irf8<tm1Hor>/Irf8<tm1Hor> PMID:8861914
- Mirc11: Mirc11<tm1Rdhl>/Mirc11<tm1Rdhl> PMID:27084569
- Paxx (non-homologous end joining factor): Paxx<em1Spj>/Paxx<em1Spj> PMID:27798842
- Pdia6 (protein disulfide isomerase associated 6): Pdia6<em1Btlr>/Pdia6<m1Btlr> PMID:31985756
- Ptpn2 (protein tyrosine phosphatase, non-receptor type 2): Ptpn2<tm1Mtr>/Ptpn2<tm1Mtr> PMID:9271584
- Runx1 (runt related transcription factor 1): Runx1<tm2.1Gss>/Runx1<tm2.1Gss> PMID:23823022
- Tank (TRAF family member-associated Nf-kappa B activator): Tank<tm1Aki>/Tank<tm1Aki> PMID:19668221
- Tnfrsf13b (tumor necrosis factor receptor superfamily, member 13b): Tnfrsf13b<tm1Vmd>/Tnfrsf13b<tm1Vmd> PMID:11429549
- Zfp318 (zinc finger protein 318): Zfp318<m1Anu>/Zfp318<m1Anu> PMID:24616512

Further genes annotated to more specific terms (140):
- N4bp1 (NEDD4 binding protein 1)
- Ptprj (protein tyrosine phosphatase receptor type J)
- Ebf1 (early B cell factor 1)
- Ptpn6 (protein tyrosine phosphatase, non-receptor type 6)
- Cr2 (complement receptor 2)
- Timp2 (tissue inhibitor of metalloproteinase 2)
- Xrcc5 (X-ray repair complementing 5)
- Cd72 (CD72 antigen)
- Gt(ROSA)26Sor (gene trap ROSA 26, Philippe Soriano)
- Nedd9 (neural precursor cell expressed, developmentally down-regulated gene 9)
- Cog6 (component of oligomeric golgi complex 6)
- Gm40600 (predicted gene, 40600)
- Rasgrp1 (RAS guanyl releasing protein 1)
- Nfkb2 (nuclear factor of kappa light polypeptide gene enhancer in B cells 2, p49/p100)
- Tnip1 (TNFAIP3 interacting protein 1)
- Lta (lymphotoxin A)
- Sh3bp2 (SH3-domain binding protein 2)
- Klrb1 (killer cell lectin-like receptor subfamily B member 1)
- Fcgr2b (Fc receptor, IgG, low affinity IIb)
- Nfkbib (nuclear factor of kappa light polypeptide gene enhancer in B cells inhibitor, beta)
- Ets1 (Ets proto-oncogene 1, transcription factor)
- Apoe (apolipoprotein E)
- Mirc14
- Rassf5 (Ras association (RalGDS/AF-6) domain family member 5)
- Igha (immunoglobulin heavy constant alpha)
- Tbrg1 (transforming growth factor beta regulated gene 1)
- Arpc1b (actin related protein 2/3 complex, subunit 1B)
- Pkn1 (protein kinase N1)
- Cttnbp2 (cortactin binding protein 2)
- Fam72a (family with sequence similarity 72, member A)
- Fasl (Fas ligand)
- Atm (ataxia telangiectasia mutated)
- Ighm (immunoglobulin heavy constant mu)
- Igh-7 (immunoglobulin heavy chain 7 (heavy chain of IgE))
- Ptprc (protein tyrosine phosphatase receptor type C)
- Lair1 (leukocyte-associated Ig-like receptor 1)
- Spi1 (Spi-1 proto-oncogene)
- S1pr2 (sphingosine-1-phosphate receptor 2)
- Niban3 (niban apoptosis regulator 3)
- Itgb2 (integrin beta 2)
- Ccr6 (C-C motif chemokine receptor 6)
- Card11 (caspase recruitment domain family, member 11)
- Inpp5d (inositol polyphosphate-5-phosphatase D)
- Cd22 (CD22 antigen)
- Elmo1 (engulfment and cell motility 1)
- Jak1 (Janus kinase 1)
- Klhl6 (kelch-like 6)
- Igk-J (immunoglobulin kappa chain, joining region)
- Lilrb4a (leukocyte immunoglobulin-like receptor, subfamily B, member 4A)
- Ptpn22 (protein tyrosine phosphatase, non-receptor type 22 (lymphoid))
- Traf3ip2 (TRAF3 interacting protein 2)
- Klhl14 (kelch-like 14)
- Lat (linker for activation of T cells)
- Zc3h12a (zinc finger CCCH type containing 12A)
- Pax5 (paired box 5)
- Gapt (Grb2-binding adaptor, transmembrane)
- Mirc30
- Pik3r1 (phosphoinositide-3-kinase regulatory subunit 1)
- Ncf2 (neutrophil cytosolic factor 2)
- Tlr7 (toll-like receptor 7)
- Pik3ap1 (phosphoinositide-3-kinase adaptor protein 1)
- Myoz1 (myozenin 1)
- Cd79b (CD79B antigen)
- Sik3 (SIK family kinase 3)
- Il2 (interleukin 2)
- Prkdc (protein kinase, DNA activated, catalytic polypeptide)
- Samsn1 (SAM domain, SH3 domain and nuclear localization signals, 1)
- Son (Son DNA binding protein)
- Stk4 (serine/threonine kinase 4)
- Tlr8 (toll-like receptor 8)
- Fnip1 (folliculin interacting protein 1)
- Lnx1 (ligand of numb-protein X 1)
- Siglecg (sialic acid binding Ig-like lectin G)
- Lmbr1l (limb region 1 like)
- Ydjc (YdjC homolog (bacterial))
- Fen1 (flap structure specific endonuclease 1)
- Dock2 (dedicator of cyto-kinesis 2)
- Lyn (Lyn proto-oncogene, Src family tyrosine kinase)
- Irf1 (interferon regulatory factor 1)
- Kdelr1 (KDEL (Lys-Asp-Glu-Leu) endoplasmic reticulum protein retention receptor 1)
- Cxcl13 (C-X-C motif chemokine ligand 13)
- Fas (Fas cell surface death receptor)
- Mir150 (microRNA 150)
- Aicda (activation-induced cytidine deaminase)
- Aire (autoimmune regulator)
- Eps15 (EGFR pathway substrate 15)
- Dicer1 (dicer 1, ribonuclease type III)
- Dph6 (diphthamine biosynthesis 6)
- Il2rb (interleukin 2 receptor, beta chain)
- Rgs13 (regulator of G-protein signaling 13)
- Ighg1 (immunoglobulin heavy constant gamma 1 (G1m marker))
- Tg (thyroglobulin)
- Siglec1 (sialic acid binding Ig-like lectin 1, sialoadhesin)
- Jak3 (Janus kinase 3)
- Polb (polymerase (DNA directed), beta)
- Adgrg3 (adhesion G protein-coupled receptor G3)
- Aldh1l2 (aldehyde dehydrogenase 1 family, member L2)
- Wbp1l (WW domain binding protein 1 like)
- Dlk1 (delta like non-canonical Notch ligand 1)
- Rinl (Ras and Rab interactor-like)
- Esr1 (estrogen receptor 1 (alpha))
- Fcmr (Fc fragment of IgM receptor)
- Il10 (interleukin 10)
- Magt1 (magnesium transporter 1)
- Ikzf1 (IKAROS family zinc finger 1)
- Ighg2c (immunoglobulin heavy constant gamma 2C)
- Pirb (paired Ig-like receptor B)
- Cebpe (CCAAT/enhancer binding protein epsilon)
- Fbn1 (fibrillin 1)
- Prkcd (protein kinase C, delta)
- Igh (immunoglobulin heavy chain complex)
- Parp14 (poly (ADP-ribose) polymerase family, member 14)
- Fli1 (Fli1 proto-oncogene, ETS transcription factor)
- Avpr1a (arginine vasopressin receptor 1A)
- Rorc (RAR-related orphan receptor gamma)
- Ltbr (lymphotoxin B receptor)
- Ifih1 (interferon induced with helicase C domain 1)
- Sh2b2 (SH2B adaptor protein 2)
- Pdcd1 (programmed cell death 1)
- Pld4 (phospholipase D family member 4)
- Lratd2 (LRAT domain containing 2)
- Trex1 (three prime repair exonuclease 1)
- Cyld (CYLD lysine 63 deubiquitinase)
- Madcam1 (mucosal vascular addressin cell adhesion molecule 1)
- Cd6 (CD6 antigen)
- Tyrobp (TYRO protein tyrosine kinase binding protein)
- Pnp (purine-nucleoside phosphorylase)
- Itk (IL2 inducible T cell kinase)
- Ikzf3 (IKAROS family zinc finger 3)
- Bcl3 (B cell leukemia/lymphoma 3)
- Icos (inducible T cell co-stimulator)
- Was (Wiskott-Aldrich syndrome)
- Efhd2 (EF hand domain containing 2)
- Hax1 (HCLS1 associated X-1)
- Rac2 (Rac family small GTPase 2)
- Arhgef1 (Rho guanine nucleotide exchange factor 1)
- Rgs1 (regulator of G-protein signaling 1)
- Zc3h12c (zinc finger CCCH type containing 12C)
- Birc3 (baculoviral IAP repeat-containing 3)
- Bach2 (BTB and CNC homology, basic leucine zipper transcription factor 2)

Phenotype: increased mature B cell number
greater number of the mature form of B cells, a type of lymphocyte whose defining characteristic is the expression of an immunoglobulin complex
Identifier: MP:0008210
Synonyms: increased number of mature B cells; increased number of mature B lymphocytes; increased number of mature B-cells; increased number of mature B-lymphocytes
Parent terms: is a increased B cell number; is a abnormal mature B cell number
Child terms with annotated genes: increased B-1 B cell number (56); increased plasma cell number (42); increased follicular B cell number (22); increased germinal center B cell number (25); increased marginal zone B cell number (42); increased B-2 B cell number (5); increased marginal zone precursor B cell number (4)
